PELABRESIB
Homo sapiens, DGIdb

Targets (5):
- BRD2 (bromodomain containing 2): inhibitor; ChEMBL
- BRD3 (bromodomain containing 3): inhibitor; ChEMBL
- BRD4 (bromodomain containing 4): inhibitor; ChEMBL, GuideToPharmacology, TTD
- BRDT (bromodomain testis associated): inhibitor; ChEMBL
- DNER (delta/notch like EGF repeat containing): TTD
